HCC2157
Homo sapiens, Harmonizome dataset GDSC Cell Line Gene Expression Profiles

disease: primary ductal carcinoma (Cell Line Ontology, CLO_0003650)

Set type: cell line
Association: gene-cell line associations by differential expression of gene across cell lines
Measurement: gene expression by microarray

High expression (279):
PPP2R5A, RNF115, NAGK, ELF5, ZSWIM8, SLC2A11, SCRG1, MAP3K6, TNFRSF10C, RETSAT, ZBTB5, BSPRY, FUT3, PADI2, POLR3C, TLR5, SECTM1, MRPS16, SLC5A6, TCF7L1, AZGP1, NDRG2, SPEG, ACSL1, PEX11B,
ASCC1, GABRP, MFAP3L, PNPLA3, MFGE8, SORBS2, CALML5, SRPK1, CLMN, ELOVL1, SLC29A2, DLG3, RGS10, ART3, AQP5, IL17RC, RYR3, APOBEC3B, VWA5A, TDRKH, CYB5R2, TRPV6, SIGMAR1, CCS, SDC1,
SLC52A2, JMJD4, VTCN1, DKFZP564C152, SYNM, FAM107A, EN1, RSU1, FLAD1, ARHGEF10L, ARHGEF2, CBY1, DUOX1, AHCY, KRT23, PRKX, HDAC11, SLC27A6, ACTR3B, HADHA, EFHD1, PIK3CB, CRYAB, CALB2, DAP3,
LPIN1, CEP164, KLF6, TMEM109, NDST2, EEIG1, APTX, MAN2A2, PLXNA3, HEY2, SCMH1, TFCP2L1, NAGA, SGSM2, DDIT4, DNAJB12, ABCB8, NPEPL1, CTIF, PHF24, BOLA1, AP3S2, VGLL1, DNAJB6, ARTN,
SVIL, KRT16, CDC42EP1, TLX1, PPFIA3, MPST, HDHD3, FANCA, NFASC, KLK8, ARF1, MPV17, PYCR1, UBAP2, ADCY3, SIX3, PRRG1, SPHK1, NRG2, PART1, ADGRG2, NALF2, ABCC10, RBPMS, UBE3C,
EFNA4, SDS, UBE2Q1, SEC24C, MAP3K15, ACSL6, CGREF1, MYO6, METTL13, PGBD5, ROPN1B, POLDIP3, TSC22D2, CLDN3, PLCD1, PAQR4, IVD, OPLAH, WFDC2, MECR, PROM1, MUC16, NRGN, TTC13, EPRS1,
GMPPA, PRSS8, PITRM1, MARK2, ARPC5L, VPS13D, SUSD4, AGO2, POGK, ABI1, STUB1, CABYR, DPM3, SEMA4C, DUSP8, ZDHHC24, MYBL1, GTPBP2, ASB6, DBNDD1, DNASE2, EIF4E2, PILRB, SERPINA3, LY6E,
ST6GALNAC5, CD14, DHRS1, EFNA3, VWA1, VCPIP1, S100A1, AP1M2, CRABP1, MPC1, ZNF37BP, KHDC4, PIGO, LPL, RHOT2, HTRA2, NPLOC4, MTFR1, TBX19, RCAN1, MUS81, CHI3L2, NPY1R, OR7E37P, POMT1,
NRBP1, SCAMP1, TARBP1, INHA, LPO, ZXDC, DCSTAMP, APH1A, TRPS1, TCTA, LPAR2, PHGDH, KLK5, SLC25A10, LOC51145, PKMYT1, MEOX1, PPP3CB, PRG2, IL6R, CTNNBIP1, TEX2, TGM5, MB, TOR3A,
TUT7, SFT2D2, RRBP1, PREB, PPIF, PLD2, PAPSS2, GUK1, CARD9, PLP2, LAMTOR2, SLC4A3, SELENBP1, WNT4, CPNE3, KLK7, KRT81, OAT, PRSS22, HSPB2, ACO2, PC, TMEM176B, SMURF1, MTM1,
DOK5, WDR45, VPS28, DUS1L, PHYH, DYNC1H1, PLXNA2, KPNA1, COPA, DCAF4, PLIN1, FUT6, COL15A1, MTMR11, CALCB, ADGRE5, NCSTN, CERS4, LIN7B, GIPC1, FGD1, KALRN, TTLL12, TXLNA, CCNP,
PCYT2, CHST3, ABHD11, ZNF692

Low expression (265):
USP3, IGBP1, HPS5, HMG20A, MFAP1, ZSCAN26, CPM, SNX1, WDR4, CST3, CSTF2T, PRMT5, KRABD4, FGF2, IMP3, SRSF9, TARBP2, INSIG2, RPP30, TRIAP1, BRAP, TPP2, CDK17, STK17A, MRPS27,
ATM, ZWILCH, ZNF26, PHF21A, SDC2, TP53TG1, KRR1, MYL6B, SEMA3C, BMP2K, TMX1, NR2C1, ZC3H13, PCID2, RNGTT, NUDT4, TCF12, FBXO38, PCCA, EIF2B2, EXTL2, UBA6, JADE3, APOL2, BBS4,
EFHC1, KDM6A, CPB2, TNFSF9, RPA3, HSD17B11, HSD17B4, MYO7A, MED21, SUPT4H1, CHST7, RP2, H2BC5, PFDN5, CLN5, RANGRF, FKBP3, CARHSP1, SPATS2, METRN, TIAM2, GTF2F2, SRP14, TAF1B, PSME2,
TIPIN, SLC26A4, PKM, ZNF551, HSF2BP, BMI1, ELP4, GIT2, ZNF180, NIP7, TMEM184C, TP53BP1, TRAFD1, UTY, MTF2, ATP2B1, RPL36AL, TRAF6, SEC23IP, DDX52, ETV1, APAF1, CHRNB1, SEC61G, COX11,
B2M, NUBP1, LSM6, HS2ST1, BTN3A2, ARL3, NUFIP1, ECHDC1, NNMT, ZSCAN16, NDUFB3, ARL6IP4, HOXD4, ALKBH4, CASK, ABCC4, LSM5, SUCLA2, CHCHD3, MTG1, SNRPF, EPM2AIP1, PKD2, PHTF1, PSME1,
COPS8, TRIM68, MGAT2, SPOP, TRAPPC2L, PTPRCAP, PARL, HAB1, UTP14C, NME7, AQP4, ESD, CDKL3, ECI2, NUP160, ZNF45, VNN1, WTAP, CDC16, RBM26, GDPD3, MAGEF1, OPA3, DBF4B, PLD1,
CLPX, CLEC11A, EXOC4, METAP2, VCAM1, NUBPL, AFF1, PSMB9, S100A12, SART3, ATP6V0A2, SH3GL3, SNX19, OLR1, FIP1L1, ZNF134, ALG12, SSPN, SRBD1, DERA, TAS2R1, PEX12, DHRS12, NUDT6, AP4S1,
ADD3, LYRM4, KCNS1, NUDT15, CPOX, STK24, BASP1, COPS4, PSMD13, CYB5B, SNRPD2, MON2, TSPAN3, ATP5PF, DDX19A, NR5A2, IFT52, IL36RN, ANKRD40, DIS3, LAMC3, DNMBP, SRSF5, GUF1, TACC1,
IGF2BP3, ANKRD10, NSA2, CDC27, ARMCX5, ZNF79, NRIP3, DGUOK, PSMC6, DPY19L1P1, CTR9, GYS2, SHQ1, ADRB1, ITM2B, MRPS18C, ARHGAP25, ZBTB24, SCIN, PIN1P1, HNRNPUL2, EEF1E1, MYL2, HNRNPDL, METTL9,
ZNF211, PYGO1, CD1E, UPF3A, UBE2N, CDC6, GTF2A1, NDUFS3, THG1L, PRG4, DNAJB14, LILRA4, NUP37, COL5A1, RPS5, MCM3AP, MAG, BGN, BBS10, CUL4A, SEC62, TRIP12, ARHGEF7, PSMA2, HIF1AN,
GPALPP1, HYMAI, POLR2C, AVEN, SAMSN1, CHST11, NOC3L, ARSB, TMOD3, SMARCE1, PPP1R12A, ONECUT1, RFC1, ZKSCAN8, CSNK1G1
